Organism: Homo sapiens
Source: Harmonizome dataset Sanger Dependency Map Cancer Cell Line Proteomics
Set type: cell line
Association: gene-cell line associations by differential expression of genes across cell lines
Measurement: protein expression by mass spectrometry

Higher abundance (98):
- ACP2 (acid phosphatase 2, lysosomal)
- ACSL1 (acyl-CoA synthetase long chain family member 1)
- ANPEP (alanyl aminopeptidase, membrane)
- APP (amyloid beta precursor protein)
- ARL8A (ARF like GTPase 8A)
- ARL8B (ARF like GTPase 8B)
- ARPC1A (actin related protein 2/3 complex subunit 1A)
- ASL (argininosuccinate lyase)
- ATRN (attractin)
- BCL2L13 (BCL2 like 13)
- BPHL (biphenyl hydrolase like)
- BTN2A1 (butyrophilin subfamily 2 member A1)
- CCDC47 (coiled-coil domain containing 47)
- CCDC6 (coiled-coil domain containing 6)
- CHMP6 (charged multivesicular body protein 6)
- CLPTM1 (CLPTM1 regulator of GABA type A receptor forward trafficking)
- CNP (2',3'-cyclic nucleotide 3' phosphodiesterase)
- COG7 (component of oligomeric golgi complex 7)
- CTBP2 (C-terminal binding protein 2)
- CTSD (cathepsin D)
- DCTD (dCMP deaminase)
- DNAJB11 (DnaJ heat shock protein family (Hsp40) member B11)
- DNAJB12 (DnaJ heat shock protein family (Hsp40) member B12)
- DNAJB14 (DnaJ heat shock protein family (Hsp40) member B14)
- DNAJB2 (DnaJ heat shock protein family (Hsp40) member B2)
- ECHS1 (enoyl-CoA hydratase, short chain 1)
- EFEMP1 (EGF-like fibulin extracellular matrix protein 1)
- EMC9 (ER membrane protein complex subunit 9)
- FKRP (fukutin related protein)
- GMNN (geminin DNA replication inhibitor)
- GOLGA7 (golgin A7)
- GTF2I (general transcription factor IIi)
- HGFAC (HGF activator)
- HLTF (helicase like transcription factor)
- HS1BP3 (HCLS1 binding protein 3)
- IQCB1 (IQ motif containing B1)
- IQGAP2 (IQ motif containing GTPase activating protein 2)
- KHDRBS3 (KH RNA binding domain containing, signal transduction associated 3)
- KMT2A (lysine methyltransferase 2A)
- KPNA6 (karyopherin subunit alpha 6)
- KRT15 (keratin 15)
- LOC105371242
- LOC105377329 (uncharacterized LOC105377329)
- LOC442389
- MAPK1 (mitogen-activated protein kinase 1)
- MCC (MCC regulator of Wnt signaling pathway)
- MNX1 (motor neuron and pancreas homeobox 1)
- NAGA (alpha-N-acetylgalactosaminidase)
- NAPG (NSF attachment protein gamma)
- NCOA5 (nuclear receptor coactivator 5)
- NPR3 (natriuretic peptide receptor 3)
- NSF (N-ethylmaleimide sensitive factor, vesicle fusing ATPase)
- NUP210 (nucleoporin 210)
- NYAP1 (neuronal tyrosine phosphorylated phosphoinositide-3-kinase adaptor 1)
- OCIAD1 (OCIA domain containing 1)
- OS9 (OS9 endoplasmic reticulum lectin)
- P3H2 (prolyl 3-hydroxylase 2)
- PAPSS2 (3'-phosphoadenosine 5'-phosphosulfate synthase 2)
- PCDHGB7 (protocadherin gamma subfamily B, 7)
- PCYT1B (phosphate cytidylyltransferase 1B, choline)
- PHKA2 (phosphorylase kinase regulatory subunit alpha 2)
- PHYH (phytanoyl-CoA 2-hydroxylase)
- PIP4K2C (phosphatidylinositol-5-phosphate 4-kinase type 2 gamma)
- PLXDC2 (plexin domain containing 2)
- PNKP (polynucleotide kinase 3'-phosphatase)
- PPIL2 (peptidylprolyl isomerase like 2)
- PPP1R13L (protein phosphatase 1 regulatory subunit 13 like)
- PPP4R1 (protein phosphatase 4 regulatory subunit 1)
- PRCP (prolylcarboxypeptidase)
- PSAP (prosaposin)
- PSMF1 (proteasome inhibitor subunit 1)
- PTPRA (protein tyrosine phosphatase receptor type A)
- QSER1 (glutamine and serine rich 1)
- RAB18 (RAB18, member RAS oncogene family)
- RAB3GAP1 (RAB3 GTPase activating protein catalytic subunit 1)
- RAB3GAP2 (RAB3 GTPase activating non-catalytic protein subunit 2)
- RING1 (ring finger protein 1)
- SCAMP2 (secretory carrier membrane protein 2)
- SDC4 (syndecan 4)
- SDF2 (stromal cell derived factor 2)
- SEC62 (SEC62 preprotein translocation factor)
- SENP3 (SUMO specific peptidase 3)
- SLC19A1 (solute carrier family 19 member 1)
- SQSTM1 (sequestosome 1)
- STAT3 (signal transducer and activator of transcription 3)
- STX18 (syntaxin 18)
- SUCLA2 (succinate-CoA ligase ADP-forming subunit beta)
- SUMF1 (sulfatase modifying factor 1)
- TAMM41 (TAM41 mitochondrial translocator assembly and maintenance homolog)
- TBC1D20 (TBC1 domain family member 20)
- TRIP12 (thyroid hormone receptor interactor 12)
- TRNT1 (tRNA nucleotidyl transferase 1)
- TSPYL5 (TSPY like 5)
- TSR1 (TSR1 ribosome maturation factor)
- UGGT1 (UDP-glucose glycoprotein glucosyltransferase 1)
- VASN (vasorin)
- YIPF4 (Yip1 domain family member 4)
- ZMPSTE24 (zinc metallopeptidase STE24)

Lower abundance (98):
ABCC4, ACOX1, ANO10, ANP32E, APOC3, ARID2, BCL2L11, BLM, CAV2, CCDC106, CDC42BPG, CDH2, CEBPE, CHD1, DIMT1, DIP2B, EPN2, FHIT, FSAF1, GFAP, GPT2, HCN2, HMGN1, ITK, JUN,
KDM4A, KRT79, LGMN, LIMD1, LRRK1, LUM, LZIC, MACROD1, MORC3, MUC13, MVB12A, MZT2B, NAV1, NCAPD3, NDUFA12, NDUFA7, NDUFA8, NDUFB1, NDUFB2, NDUFB3, NDUFS1, NDUFS4, NDUFS5, NDUFS6, NDUFS8,
NHLRC2, NOMO1, NRBF2, NSMCE1, NUDT8, OARD1, PCBP4, PCMT1, PCSK1N, PDCD4, PDK3, PFKL, PFKM, PIK3R2, PMF1, PMM2, POLA1, POLD3, POLR2G, PPP2R5C, PTRH1, QTRT1, RBBP7, RPP30, RPS10P5,
RPS27L, RPUSD2, RSRC1, SCRN3, SLC25A6, SLC27A1, SMNDC1, SNU13, SRP14, SRP9, SSBP1, SSX8P, STK32C, STK39, THYN1, TIMM8A, TRAFD1, TSC22D1, USP28, UTP4, WBP4, WDR13, XPC

Gene set: HCC38
Link: https://cellmodelpassports.sanger.ac.uk/passports/SIDM00675
